# Rnf216

Organism: Mus musculus
Source: miEAA, miRTarBase mature

microRNAs (3):
- mmu-miR-301b-3p
- mmu-miR-19b-3p
- mmu-miR-26a-5p
